Organism: Saccharomyces cerevisiae
Source: YeastEnrichr library GO Biological Process 2018
Set type: genes annotated to a Gene Ontology biological process

Genes (26):
RNT1, SUB1, PTI1, ISW1, PCF11, SSU72, RAT1, CHD1, GLC7, YSH1, SEN1, RPB11, PTA1, ESS1, FKH1, RAI1, ISW2, SWD2, CFT1, NRD1, SYC1, NAB3, SRB5, REF2, REB1,
RPB3

Gene list: termination of RNA polymerase II transcription (GO:0006369)
